Acute asthma
Homo sapiens, Enrichr library DisGeNET

Set type: genes associated with a disease
Resource: https://www.disgenet.org

Genes (12):
IL5, TLR3, TLR2, RNASE3, CCL5, SCGB1A1, CD14, IL10, VNN1, TAC1, MAPK3, EDN1
